M1 macrophage, Undefined
Mus musculus, CellMarker 2.0

Cell Ontology: CL:0000863
Papers: Empagliflozin protects heart from inflammation and energy depletion via AMPK activation. Pharmacological research 2020 (PMID 32434052) | Pneumococcal Extracellular Vesicles Modulate Host Immunity. mBio 2021 (PMID 34253061)
Tissue: Undefined
Condition: normal

Marker genes (19):
- Adgre1 (adhesion G protein-coupled receptor E1): reported as F4/80; experiment (PMID 34253061)
- Cd14 (CD14 antigen): company (PMID )
- CD204: company (PMID )
- CD369: company (PMID )
- Cd40 (CD40 antigen): experiment (PMID 32434052)
- Cd68 (CD68 antigen): company (PMID )
- Cd80 (CD80 antigen): company (PMID ); experiment (PMID 34253061)
- Cd86 (CD86 antigen): company (PMID ); experiment (PMID 34253061)
- Fcgr1 (Fc receptor, IgG, high affinity I): reported as CD64; company (PMID )
- Fcgr2b (Fc receptor, IgG, low affinity IIb): reported as CD32; company (PMID )
- Fcgr3 (Fc receptor, IgG, low affinity III): reported as CD16; company (PMID )
- Irf5 (interferon regulatory factor 5): company (PMID )
- Itgam (integrin alpha M): experiment (PMID 34253061)
- Ly6c1 (lymphocyte antigen 6 family member C1): company (PMID )
- Mertk (MER proto-oncogene tyrosine kinase): company (PMID )
- MHC class II: company (PMID )
- Nos2 (nitric oxide synthase 2, inducible): company (PMID )
- Ptprc (protein tyrosine phosphatase receptor type C): experiment (PMID 34253061)
- Stat1 (signal transducer and activator of transcription 1): company (PMID )
